Organism: Homo sapiens
Source: Harmonizome
Chemical-gene interactions curated from literature

AKT1, CD38, TNF (PIK 75)
NR3C1, P2RX2, PGR (methyl methanethiosulfonate)
CYP2B6, CYP2C19, CYP3A4 (4-bromo-2-chlorophenol; A halophenol that is phenol in which the hydrogens at positions 2 and 4 have been replaced by chlorine and bromine, respectively. (Chemical Entities of Biological Interest Ontology, CHEBI_38852))
ADIPOQ (NL-71-101)
ALOX5, MGST1 (Leukotriene A4; A leukotriene that is the (5S,6S)-epoxy derivative of (7E,9E,11Z,14Z)-icosa-7,9,11,14-tetraenoic acid. (Chemical Entities of Biological Interest Ontology, CHEBI_15651))
CAT, GGT1, GSR, GSTP1, HAL, TYR (argemone oil)
GBA1, SNCA (conduritol epoxide; An epoxide resulting from the epoxidation of the double bond of a conduritol. (Chemical Entities of Biological Interest Ontology, CHEBI_67235))
ABCC3, ABCG2, LEP (resveratrol-4'-O-glucuronide)
PTGER1 (Hydrocarbons, Fluorinated)
GABBR1, GABBR2 (CGP 71872)
CYSLTR1 (CGP 57698)
HRH3, IFNG, IL18, IL1A, IL4 (diethylamine)
CALCRL (olcegepant)
MED1, NCOA2, VDR (26,26,26,27,27,27-hexafluoro-1,25-dihydroxyvitamin D3)
AHR, CYP1A1 (2-(4'-chlorophenyl)benzothiazole)
EGF, EGFR (FD137 nitrosourea)
CASP3, NFKB1 (lanreotide)
ACE (Chelating Agents; A ligand with two or more separate binding sites that can bind to a single metallic central atom, forming a chelate. (Chemical Entities of Biological Interest Ontology, CHEBI_38161))
ABCC2, ABCG2, SLC22A12, SLCO1B1 (E 3040; A benzothiazole that has formula C16H17N3OS. (Chemical Entities of Biological Interest Ontology, CHEBI_4732))
AHR, CDKN1A, CYP1A1, CYP1A2 (chlorinated dibenzofurans)
UGT2B15 (estriol glucuronide)
COMT, FOS, SLC6A3 (modafinil)
LHB, MAPK1, MAPK3, OPRK1 (norbinaltorphimine; An isoquinoline that has formula C40H43N3O6. (Chemical Entities of Biological Interest Ontology, CHEBI_81529))
CYP1A1, EDN1, FOS, JUN, JUND (green tea extract AR25)
SLC2A1 (Fluorodeoxyglucose F18)
FSHB (EBVP protocol)
UGT2B15 (hexafluoroisopropanol)
CHRNA2, CHRNA3, CHRNA4, CHRNA7, CHRNB2, CHRNB4 (epibatidine; An alkaloid that has formula C11H13ClN2. (Chemical Entities of Biological Interest Ontology, CHEBI_4803))
AKR1C1, AKR1C2, AKR1C3, CYP3A4, TRH, TRHR (Estazolam; A triazolo[4,3-a][1,4]benzodiazepine having a phenyl group at position 6 and a chloro substituent at position 8. A short-acting benzodiazepine with general properties similar to diazepam, it is given by mouth as a hypnotic in the short-term management of insomnia. (Chemical Entities of Biological Interest Ontology, CHEBI_4858))
GSTM1 (4-O-decyl-gabosine D)

Collection: CTD Gene-Chemical Interactions
